Organism: Homo sapiens
Source: Harmonizome dataset GeneSigDB Published Gene Signatures
Set type: PubMedID
Association: gene-PubMedID associations by PubMedID of publication reporting gene signature
Measurement: association by data aggregation

Genes (58):
AEBP1, AKAP12, APOC2, AQP3, ARHGEF11, BCL10, BGN, C2, CCND1, CD59, CEACAM7, CEBPB, CHI3L1, CNN1, COL1A2, COL6A3, CST3, CYFIP1, EMC2, FCER1G, FCGR3A, FN1, GLDC, GYG1, GZMA,
HABP4, HCK, HMOX1, IFI6, IL15RA, IL1R1, IL1R2, IL2RB, INHBA, KDSR, LAMA4, LAPTM5, LTBR, MGLL, MMP1, NAMPT, NBL1, NDEL1, NNMT, ODC1, PAM, PLAT, PRL, PROS1, PSEN2,
S100A11, SAT1, SELPLG, SFRP4, SLC39A6, TNC, TNFSF10, UAP1

Gene set: 17720243-Table1A
Study: PMID:17720243
Link: http://genesigdb.org/genesigdb/signaturedetail.jsp?signatureId=17720243-Table1A
